microRNA set: SMEK2
Species: Homo sapiens
Database: miEAA, NPInter mature

microRNAs (7):
hsa-miR-125a-3p, hsa-miR-346, hsa-miR-362-5p, hsa-miR-384, hsa-miR-485-3p, hsa-miR-744-3p, hsa-miR-758-3p
